Blastomere
Homo sapiens, Enrichr library Jensen TISSUES

Set type: genes or proteins expressed in a tissue or cell type
Resource: http://tissues.jensenlab.org/

Genes (42):
- DPRX (divergent-paired related homeobox)
- ZAR1 (zygote arrest 1)
- POU5F1 (POU class 5 homeobox 1)
- ZFY (zinc finger protein Y-linked)
- FOXA2 (forkhead box A2)
- SMAD2 (SMAD family member 2)
- CDH1 (cadherin 1)
- HNF4A (hepatocyte nuclear factor 4 alpha)
- LEFTY1 (left-right determination factor 1)
- MEX3D (mex-3 RNA binding family member D)
- MIXL1 (Mix paired-like homeobox)
- SOX2 (SRY-box transcription factor 2)
- OTX1 (orthodenticle homeobox 1)
- ARGFX (arginine-fifty homeobox)
- TGFB1 (transforming growth factor beta 1)
- CHRD (chordin)
- NANOG (Nanog homeobox)
- SOX17 (SRY-box transcription factor 17)
- BMP4 (bone morphogenetic protein 4)
- DYRK1A (dual specificity tyrosine phosphorylation regulated kinase 1A)
- GATA6 (GATA binding protein 6)
- OTX2 (orthodenticle homeobox 2)
- GATA4 (GATA binding protein 4)
- CTNNB1 (catenin beta 1)
- EOMES (eomesodermin)
- TBX6 (T-box transcription factor 6)
- AP1S2 (adaptor related protein complex 1 subunit sigma 2)
- CDX2 (caudal type homeobox 2)
- ADO (2-aminoethanethiol dioxygenase)
- IGF2R (insulin like growth factor 2 receptor)
- ZFX (zinc finger protein X-linked)
- TEAD4 (TEA domain transcription factor 4)
- CDH17 (cadherin 17)
- NOG (noggin)
- DNMT3A (DNA methyltransferase 3 alpha)
- FOXH1 (forkhead box H1)
- NCLN (nicalin)
- ACVR1B (activin A receptor type 1B)
- HOXB9 (homeobox B9)
- ALB (albumin)
- LEUTX (leucine twenty homeobox)
- QRSL1 (glutaminyl-tRNA amidotransferase subunit QRSL1)
